Organism: Homo sapiens
Source: Probes & Drugs

Targets (4):
- ERBB3 (erb-b2 receptor tyrosine kinase 3): biochemical pActivity 8.52
- ERBB2 (erb-b2 receptor tyrosine kinase 2): biochemical pActivity 8.52
- EGFR (epidermal growth factor receptor): covalent; biochemical pActivity 8.04
- ERBB4 (erb-b2 receptor tyrosine kinase 4): biochemical pActivity 8.52

Compound: PD136705
